Organism: Homo sapiens
Source: Human Phenotype Ontology gene annotations

Genes with this phenotype in their diseases (1):
- TFG (trafficking from ER to golgi regulator): Hereditary motor and sensory neuropathy, Okinawa type (ORPHA:90117, occasional)

Phenotype: Lower cranial nerve dysfunction
A functional abnormality affecting the lower cranial nerves, which include the paired 9th (glossopharyngeal), 10th (vagal), 11th (accessory) and 12th (hypoglossal) cranial nerves.
Identifier: HP:0410262
Synonyms: Abnormal lower cranial nerve function
Parent terms: is a Abnormal cranial nerve physiology
